Organism: Homo sapiens
Source: Harmonizome dataset HMDB Metabolites of Enzymes
Set type: metabolite
Association: protein-metabolite associations by manual literature curation
Measurement: association by literature curation

Genes (34):
- APOA1 (apolipoprotein A1)
- APOA4 (apolipoprotein A4)
- APOA5 (apolipoprotein A5)
- APOB (apolipoprotein B)
- APOC3 (apolipoprotein C3)
- APOE (apolipoprotein E)
- CD36 (CD36 molecule (CD36 blood group))
- CEL (carboxyl ester lipase)
- CES1 (carboxylesterase 1)
- CETP (cholesteryl ester transfer protein)
- CPT1A (carnitine palmitoyltransferase 1A)
- CPT1B (carnitine palmitoyltransferase 1B)
- CPT2 (carnitine palmitoyltransferase 2)
- DGAT1 (diacylglycerol O-acyltransferase 1)
- DGAT2 (diacylglycerol O-acyltransferase 2)
- LIPA (lipase A, lysosomal acid type)
- LIPC (lipase C, hepatic type)
- LIPE (lipase E, hormone sensitive type)
- LIPF (lipase F, gastric type)
- LIPG (lipase G, endothelial type)
- LPL (lipoprotein lipase)
- MGLL (monoglyceride lipase)
- MOGAT1 (monoacylglycerol O-acyltransferase 1)
- MOGAT2 (monoacylglycerol O-acyltransferase 2)
- MOGAT3 (monoacylglycerol O-acyltransferase 3)
- MTTP (microsomal triglyceride transfer protein)
- P4HB (prolyl 4-hydroxylase subunit beta)
- PLB1 (phospholipase B1)
- PNLIP (pancreatic lipase)
- PNLIPRP1 (pancreatic lipase related protein 1)
- PNLIPRP2 (pancreatic lipase related protein 2 (gene/pseudogene))
- PNPLA3 (patatin like domain 3, 1-acylglycerol-3-phosphate O-acyltransferase)
- PNPLA4 (patatin like domain 4, phospholipase and triacylglycerol lipase)
- SLC27A1 (solute carrier family 27 member 1)

Gene list: TG(16:1(9Z)/18:4(6Z,9Z,12Z,15Z)/18:3(9Z,12Z,15Z))
Link: http://www.hmdb.ca/metabolites/HMDB48956
